PMC7450273-mmc2.xlsx-ST12-Unnamed 4 KLF6
Homo sapiens, Enrichr library Rummagene transcription factors

Study: PMC7450273
Set type: gene sets mined from supplementary tables of open-access papers
Resource: https://rummagene.com/

Genes (75):
PIK3CD, PEA15, OR2T8, OR2T33, DDX3Y, OTOGL, ADORA3, PTGDR2, CPNE6, HBE1, SLC25A19, OR2T12, PDZK1IP1, TEFM, MED18, ELAPOR1, NT5C1A, IL5RA, KDM5D, VWCE, SDC1, SMIM24, MCAT, EIF1AX, LGALS3,
SPATA22, SLC5A2, ANKFY1, RAB39B, TTLL8, COL20A1, MYRFL, UNC93B1, ASPSCR1, CX3CL1, SMPD3, RGS12, BAZ1A, ICAM1, DNAH17, DNAH10, PROSER3, CACNG6, CRB3, OTOR, LRRC74A, CHMP7, DPPA5, PMP22, BAG1,
PGLYRP2, SP8, HMGB4, NOC4L, WDR5B, TAGLN, RIMS4, MARK4, PPP6R2, RMI2, C1RL, IPO11, HOXC4, LNX1, RGS11, BORCS8, NHLH1, PVR, SRARP, RNH1, ROBO3, IGF2BP1, EIF1AY, JAK3, ETNK2
